mononuclear cell migration
Homo sapiens, Gene Ontology annotations

The movement of a mononuclear cell within or between different tissues and organs of the body.

Identifier: GO:0071674
Parent terms: is a leukocyte migration
Child terms with annotated genes: monocyte chemotaxis (25); monocyte extravasation (5); dendritic cell migration (21); lymphocyte migration (52); macrophage migration (14)
Aspect: biological process
Evidence codes: IDA direct assay

Genes annotated directly (1):
- LGALS3 (galectin 3): involved in, IDA (occurs in mononuclear leukocyte) PMID:10925302

Further genes annotated to more specific terms (94):
ADAM8, ALOX5, ANXA1, ARTN, ASB2, AZU1, CADM1, CALCA, CCL19, CCL2, CCL20, CCL21, CCL23, CCL26, CCL3, CCL5, CCL7, CCR1, CCR2, CCR5, CCR6, CCR7, CD209, CD99, CH25H,
CKLF, CORO1C, CRTAM, CTSG, CXCL10, CXCL11, CXCL12, CXCL13, CXCL16, CXCL17, CXCR1, CXCR2, CXCR3, CXCR4, CYP7B1, DEFA1, DEFA4, DEFB104A, EDN2, EDNRB, EPS8, F11R, FLT1, FUT4, FUT7,
GAS6, GATA3, GNAI1, GPR15, GPR15LG, GPR183, GPR25, GPR35, HMGB1, HSD3B7, ICAM2, IL6, IL6R, ITGAL, JAML, MMP2, MSMP, MSN, MYO1G, NEDD9, PDGFB, PECAM1, PF4, PIK3CD, PIK3CG,
PLEC, PTPRO, RET, RPS19, S100A12, S1PR1, SAA1, SIRPA, SLC12A2, TAFA4, TBX21, TNFRSF11A, TNFSF11, TRPM2, TRPM4, WNK1, XCL1, XG, ZAP70
